Organism: Homo sapiens
Source: DisGeNET, all sources
Class: Sign or Symptom

Score 0.3 or more (58):
CNR1, COMT, TAC1, BDKRB1, OXT, TRPA1, EDN1, GCH1, HCRT, KNG1, OPRK1, PNOC, POMC, TNF, TRPV1, IL1RN, CRH, CSF3, PENK, DRD2, VIP, AVP, HTR1A, ALB, AQP1,
IL2, PDYN, CSF2, NRG1, HGF, HTR7, HTR3B, ADM, AKT1, CACNA2D1, GRIN1, NPPB, NTSR1, TRH, DISC1, BDKRB2, BDNF, CNR2, HOXD1, HRH1, IFNA2, NGF, NPPA, NPR1, OPRM1,
ABCB1, PTGS2, CCL2, CXCL12, SLC9A1, TLR4, PROKR1, PLCB1

Score 0.1 to 0.3 (151):
OPRD1 TACR1 CCR2 CCK IL18 CX3CR1 PTGS1 CASP1 ACE ICAM1 NGFR AIF1 HTR2C CCL5 CCL22 TNFRSF1A NOS3 PRKG1 TACR3 ALOX5 CCKBR CLCN7 HTR1B PPARG TJP1
TLR2 PPP1R9A SCN11A MME SOD1 GNAQ TP53 DAO PPARGC1A GJB1 NEFH RELA SCN4A C9orf72 ACADVL ADRA1A ADRA2B ANG ANXA11 KLK3 BPI BRS3 CFAP410 CALCA CCNF
COL5A1 COL17A1 CRP CYP2D6 CYP19A1 DCTN1 EDNRA EPHA4 ERBB4 ESR1 F2RL1 FAAH FUS GJA1 GLE1 GPR42 GRIN2B HARS1 HNRNPA1 IL1A IL1B IL6 CXCL8 IL10 KCNK2
LBP MT-CO2 NARS1 NEK1 NTRK1 OAT OPRL1 P2RX3 P2RX4 P2RX7 CNTN3 PFN1 PON1 PON2 PON3 MAPK1 PRPH RB1 ROM1 S100A12 ATXN2 SCN9A SGCA SLC6A4 SMS
SSTR4 STAT3 TCF21 TTN TYRP1 VCP VEGFA TAF15 SQSTM1 LPAR2 VAPB ASIC3 TBPL1 GNA14 MATR3 FIG4 MFN2 OPTN COQ7 SIGMAR1 CXCR6 CHEK2 UNC13A MCF2L2 TARDBP
CHMP2B TBK1 STRN4 UBQLN2 REEP2 TREM2 NGLY1 GLT8D1 ACKR3 TRPV4 ZFTA TRPM8 FKRP CORO7 CARS2 PYROXD1 OPA3 FERMT3 SPNS1 HOGA1 RSS KY PTPRQ LINC00664 CHCHD10
MTCO2P12

Score below 0.1, mostly text-mined (1345):
ADRB2 MAPK14 EPHB2 IL17A MC1R MMP9 PPP5C PPT1 TWIST1 MGLL FLVCR1 AMH CPM CPOX MTOR GFAP HMGB1 ITIH4 LEP MAPK3 SST NR1I2 ARTN SLC12A5 CDK5
COX8A DPYSL2 GAD2 GDNF GLA GRM5 HLA-B IFNG SMCP PRKCA NOL3 SLC6A5 COX5A PTGES GAL MOCOS ZC4H2 PIEZO2 NLRP3 MRGPRX1 TSPO COMP CRK GH1 CXCL1
KCNJ6 MMP3 MOS NPY PPARA PTH SCD UGT2B7 ZNF35 CXCR4 AIMP2 GRAP2 MED12 ABCB6 AHSA1 PART1 RNF19A POLDIP2 COPD ACLY ADCYAP1 AGT OPN1SW CAT CECR
CHRNA4 CYP3A4 ELK3 FOS GGTA1P GRIA1 NR3C1 MMP2 MPO MT-CO1 NTS PAEP PLAG1 PRKCB PROS1 MOK TRPM2 NPEPPS CD160 SMUG1 ACAD8 B3GAT1 PSAT1 PGPEP1 SLC52A1
CIAO3 EBPL PRRT2 GPR151 OR2AG1 SIK1 TAC4 SIK1B SERPINA3 ACR ACTG1 ACTG2 AGER AGRP HCN2 CALCR CPS1 CREB1 DNMT3A DRD3 FDPS FES FOLH1 GCG GPI
HMOX1 IGF1 IL4 CXCL10 JAK2 LTBP3 MEFV NF1 P2RY1 P4HB PAM PIK3CA PIK3CG MAPK7 MAPK8 REST SLC1A2 TGFB1 TNFRSF1B FZD4 USO1 LGI1 ADIPOQ FHL5 ACOT7
SIRT1 LPAR3 SULT4A1 LRIT1 NAAA CD274 KCNIP3 ANO1 USE1 TP53INP2 PRDM12 LGR6 UBE2Z SHCBP1 IL33 MRGPRX3 MRGPRX4 TRPV3 OXER1 GPRC6A KCNK18 ACTBL2 SMIM10L2A POTEKP VN1R17P
GPR166P NPS POTEM SMIM10L2B ACHE ANK1 APOE AQP4 ARSA ATP2B2 AVPR1A AVPR2 BGLAP BGN BRCA2 C4BPA SERPINA6 CHGA CRYGD CSF1R CTNNB1 CYP2B6 EDNRB EEF1A2 ERBB2
FABP5 FKBP5 FLNB GAD1 FFAR1 GPT GRM1 GRM7 GRM8 HCRTR1 HPT HSP90AA1 IGFALS IDO1 KDR LGALS3 LRP2 MAP6 MECP2 MMP1 MMP13 MPI NHS NOS1 NOS2
NPY2R OXTR PGR PIK3CB PIK3CD PRNP PTGER3 PTGER4 PTPN6 PVALB SCN10A CX3CL1 SLC6A3 PRDX2 TIMP1 TLR3 TTR WAS WNT5A ZIC3 CLTCL1 TKTL1 NR0B2 IL18R1 APLN
PPIG NXF1 CXCL13 SH2B2 JTB PSIP1 ANXA10 MCF2L COMMD3 TRAM1 SEC14L2 PADI4 TSKU CNTNAP2 PADI1 SLC40A1 IL22 FOXP3 TLR7 KCNK9 KCNK10 CCHCR1 IMPACT CPAP CHPT1
SLC17A6 NLN PDIA2 P2RY12 WNK1 CARD14 DHDDS TRPM3 SPX PTPN5 DCLK3 CMC1 CPP MALAT1 MIR143 MIR34A ACP3 ACTB ADCY1 ADCYAP1R1 ADRA2A AGTR2 AMBP ANGPT1 ANGPT2
APP FAS AR BID CXCR5 CAV1 RUNX3 CD14 CISH CLU CCR5 CSE1L CSF1 CTNND1 CTSK CTSL CUX1 DNMT1 DPT ELANE EPO FANCD2 FKBP4 FLT4 FMR1
FTH1 GAP43 OPN1MW GFER GLI3 GLP1R GLRA1 GNB3 SFN GRIA2 GRM2 CXCL2 GRPR GUCY2C HAL HBB HCLS1 HDAC1 HDAC2 ERAS HTR2A IFNA1 IFNA13 IL1R1 IL2RB
CXCR2 IL16 INSRR IRAK1 JUN KCNS1 KRT17 LEPR LGALS1 LPA LPP LYZ MAOB MATN3 MBD1 MC4R MCC RAB8A MTR MT2A MTNR1B NFKB1 NFKBIA NTF3 TNFRSF11B
OTC P2RY2 REG3A PDCD1 SERPINA1 PIP PRKAA1 PRKAA2 PRKAB1 PRL PRTN3 PSEN1 PTEN BRD2 SCN2A CCL1 CCL4 SETMAR SFRP2 SGSH SHBG SLA SMN1 SMN2 FSCN1
SNRPG SPR SRI ADAM17 TCEA1 TCF3 TFPI TFRC THBS4 TM7SF2 TPO TST TYMS VCAM1 VDR XIST RAB7A USP5 MIA GPR65 KHSRP TP63 PER2 SELENBP1 PKD2L1
SPAG9 SMC3 MSC GPR55 SLIT2 NTN1 CHST3 CCL4L2 IQCB1 BCL2L11 DNM1L EBI3 RAMP1 CACNG2 SPTLC1 ADAMTS5 PDAP1 SAMD4A CRTC1 PIP5K1C PANX1 SIGLEC7 SGSM3 REM1 PYCARD
EHD2 TMED7 MZB1 TLR8 TRPV2 SCLY TMEM100 ATF7IP CACNA2D3 LPAR5 IL21 PROK2 NPVF PINK1 ASPSCR1 EHMT1 PANK2 TET1 ORAI1 RSPH1 OPN4 ATPSCKMT PLB1 TMPRSS6 IS1
RAB7B TICAM2 RTL1 CCL4L1 MIR140 MIR146A MIR204 MIR21 MIR214 MIR30B BDNF-AS OPN1MW2 ZGLP1 BOP TMED7-TICAM2 TMX2-CTNND1 OPN1MW3 LOC102723407 ABO ABR ACACA ACAT1 ASIC2 ASIC1 ACOX1
ACP5 ACTN3 ACVR1 ADAM10 ADK ADORA1 ADORA2A ADRA1D ADRA2C ADRB1 GRK2 AGA APLNR AGXT AHR AHSG AKT2 ALCAM AKR1B1 ALK ALOX15 ERGIC1 AMPH AMY1A AMY1B
AMY1C ANPEP ANXA1 ANXA5 AOC2 APEX1 APRT ABCC6 BMAL1 ARRB2 STS ARSD ATD ATF3 ATP1A2 ATP12A ATP2B3 ATP4A ATP7A BAG1 BCKDHA BCL2 BCL6 BCS1L CFB
BMP1 BMP2 BMP7 DST KLF5 C5AR1 VPS51 DAGLA CACNA1A CACNA1E DDR1 CALB2 CALM1 CALM2 CALM3 CALR CAMK2A CAMP CANX CAPG CAV3 RUNX2 RUNX1 KRIT1 CD34
CD38 CD40 CD40LG CD68 CD79A CDK4 CFTR CHI3L1 CHM CHRM3 CIRBP ERCC8 CLCN6 CLTC ABCC2 CNP CNTN1 COL1A2 COL2A1 COL9A3 COL11A1 COL11A2 KLF6 MAP3K8 CPA3
CPN1 CPT2 CRHBP CRX CSH1 CSH2 CSNK1D CST3 CSTA CTRL CTSG CTSS CYBB CYLD CYP2C9 CYP2E1 DAB1 DGCR DHODH DLG3 DLG4 DNM2 DNMT3B DPEP1 DPP4
DRD4 ATN1 HBEGF DUSP1 DUSP2 DUT S1PR1 S1PR3 EGF EGFR EGR1 EIF4E ELF3 ENO1 ENPEP EPHA7 EPHB1 EREG ERN1 ESR2 ESRRB ETFA F2R F3 F10
FABP1 FABP7 PTK2B FCGR1A FCGR1BP FDXR FGG FGL1 FOXC1 FOXM1 FLT3 FN1 FOSB FPR1 G6PD GABBR1 GABPA GALNT3 GFRA2 GFRA3 GHRH CBLIF GJB2 GLI2 GLO1
GMDS GNG7 GNRHR GOLGB1 GP1BA NPBWR1 CXCR3 UTS2R GPR18 GPR34 GPR35 GRN GRIN2A GRIN2D GRM3 GRM6 GRP GSK3B GSR GSTP1 HABP2 HCRTR2 HTT HIF1A HINT1
HLA-DRB1 HP HPR HPS1 HRC HES1 HSD11B1 HSPA8 HSPA9 HSPG2 HTR3A ICAM3 IDE IDUA CFI IFNB1 IGF1R IGFBP1 IGHG1 IGHM IKBKB IL5 IL6ST IL7 CXCR1
INS IRF4 IRS1 ITGAM ITGB1 JUNB JUND KCNA2 KCNJ3 KCNK3 KCNQ2 KLKB1 TNPO1 KRT6A KRT7 KRT10 L1CAM LAMA3 LAMC2 STMN1 LBR LDHA LIF LIG3 LIMK1
LORICRIN LOXL2 LSS LTA LTB SMAD2 SMAD3 MAOA MAPT MARS1 MAT1A MAX MB MBP MBS1 MC2R CD46 ADAM11 MDH2 MEIS1 MFAP1 MFAP3 MGAT1 MGP ATXN3
NR3C2 MMP8 MOG MSD MSMB MSN MTHFR MTRR MUC1 TRIM37 MVD MYB MYH9 PPP1R12A NBN NDUFS2 NDUFS3 NEFL NFATC1 NFE2 NFE2L2 NINJ1 NKTR NMB NME2
NPM1 NPR3 NRTN NSF NT5E NTRK2 ROR2 OGN SLC67A1 P2RX1 P2RX5 P2RY6 PCSK6 SERPINE1 SERPINB2 PAK1 PAK3 PAX6 PC SERPINA5 PCNA PCYT1A PDE4A PDK1 ENPP2
SLC26A4 PGF SERPINI2 PIM1 PIK3R1 PLA2G1B PLA2G4A PLAT PLAU SERPINF2 PLS3 PLXNB1 PMCH POU2F1 PPP1CB PPP1R1A PPP3CA PRB1 PRCP PRF1 SRGN PRKCD PRKCE PRKD1 MAP2K7
EIF2AK2 PSPN PRPS1 LGMN PRSS1 PSEN2 PSG5 PYY PSMC5 PSPH PTHLH PTPN1 PTPN11 RAP1A RARB RARRES2 RASA1 REG1A REN RENBP RET RGS4 RHAG ROS1 RP9
RPGR RPS21 RPS27 RRAD RYR1 SORT1 S100A8 S100A9 S100B SAFB TSPAN31 SCN1A SCN3A SCT CCL3 CCL7 CCL11 CCL17 CXCL11 SDHD SELE SELPLG SELENOP SFSWAP SH3BP2
ST3GAL4 SIX1 SKP2 SLC2A1 SLC6A1 SLC6A8 SLC6A9 SLC12A2 SLC12A3 SLC12A4 SLC22A1 SLC22A4 SMARCB1 SNAP25 SNRPN SOAT1 SOD2 SP4 SPINK1 SPP1 SPTBN1 TRIM21 RO60 SSB STAR
STAT1 STAT6 STK11 STXBP3 SULT2A1 SYN2 SYT1 TACR2 MAP3K7 TAL1 TAP2 TAT TBX1 CNTN2 TBCA TCP1 TEK TERF1 TFCP2 TFF1 TG TGFB3 TGFBI TGFBR1 TH
THBD THBS1 THBS2 THOP1 TIMP2 TLR5 TNFAIP6 TRAF6 HSP90B2P TRPC5 TSC1 PHLDA2 TTK UBE2I UCHL1 UMOD NR1H2 UPK3A VDAC1 VIM VIPR1 VSNL1 LAT2 WT1 XBP1
XPO1 YWHAZ ZAP70 CNBP ZNF143 SLC30A3 BSND SCG2 SLMAP HEMC ABHD16A CCDC6 FGF23 TCL1A SLC14A2 LZTR1 USP9X LTBP4 CILP CNTNAP1 NIPSNAP1 AP3B1 PDXK TNFSF11 NPFF
PSMG1 AOC3 PDE5A MBTPS1 TNFSF14 TNFRSF10B IL18RAP GALR2 FGF18 ALKBH1 ASAP2 PER3 ARHGEF7 SNURF SKAP2 SOCS3 CCRL2 AIP CLDN2 P2RX6 LRRFIP1 MAGI1 CRLF1 S1PR2 TRIP12
CD163 RECQL4 AIM2 HOMER1 ADAMTS2 GAL3ST1 RAB3D BCAR1 CLOCK RGS6 ARHGEF10 HDAC9 PCLAF BMS1 RBM8A TNFSF15 DGCR2 TRAP1 CEBPZ WASF2 CALCRL MPZL2 PRG4 RIDA ABCC4
BET1 TRAIP RTN3 RAPGEF3 SLC9A6 SEC23A CARM1 CIB1 SLC35A1 TXNRD2 PDLIM5 TXNIP PDPN POSTN SPINT2 TRAF3IP2 DHS SEPTIN9 MRPS30 WDR3 NPFFR2 MMP24 CPSF4 PAPOLA MORF4
IL24 WWP2 CYB561D2 CEP43 FILIP1L NRM PNKP COPE TUSC2 ATF5 AAK1 NLGN1 ABLIM3 KLRK1 SEPHS1 SHANK2 CCT5 P2RX2 NT5C2 SPEN SMG1 NMNAT2 PEG10 KDM6B TBC1D9
LPIN1 DIP2A ARL6IP1 JMJD6 ARC MTCL1 SYNM NCS1 TPSD1 ARL2BP FAM215A TSSK2 PLXNB2 PLA2G15 SGK3 FLRT3 FTSJ1 KLK5 POC1A ATL3 SPATS2L CHTOP PRPF31 KIFBP ZBTB20
CLEC4E SMR3A KCNMB3 EIF2AK1 INPP5J AGO2 GLS2 C5AR2 PCSK1N TMEM97 APOBEC3C DESI1 MAT2B HIPK2 SETD2 GPR171 TLX3 NOX4 COL5A3 ITSN2 ZFTRAF1 ASAP1 ASCC1 METTL9 JPT1
TAOK3 CSAD SCARA3 CINP GDE1 RAB23 IL17D TLR9 NANS CROT IL17RD CASZ1 SEMA4C LPCAT2 TESC MARCHF1 MTPAP ENOSF1 FERMT1 NLRP2 NBPF1 CCAR1 ACSS2 MYDGF TEX15
KCNK13 RETN SPHK2 DPYSL5 NMUR2 SLC17A7 TWSG1 MAN1C1 PELI1 ZMIZ1 MAVS RPTOR CASKIN1 NLGN2 SEMA6A KCNT1 CIP2A HCN3 CACHD1 GBA3 GRHL3 CADM3 HRH4 SLC25A19 SLC5A7
SLC17A9 ANO3 GOLPH3 NPFFR1 CPEB1 GORASP1 DCLRE1B ACD LYNX1 MAPKAP1 MMEL1 RHBDF2 DHX40 MANEA CAMKMT PIP4K2C ATAT1 ASRGL1 PPP1R2C COL18A1 SETD7 TSSK1B CCDC8 PPP1R1B BLTP1
SLA2 MINDY4 NUDT16L1 ZNF469 ACCS PPP1R9B PWWP3A SHANK3 ZFHX2 SELENOI TSLP WNT3A SIGLEC12 WDR20 TIMD4 GGTLC1 DNER PRDM6 MUC16 IL17F NACC1 PIK3IP1 MIR155HG FCRL3 MAS1L
LRG1 MRGPRX2 RFFL ANTXR2 PRAP1 TPH2 RBM45 NACC2 PTRH1 BPIFA2 TCPT CDAN1 APCDD1 PTPRVP CNKSR3 SLC35G1 SGMS2 DDX53 RLS1 LCTL MPEG1 DAGLB SPESP1 IL27 RICTOR
PTF1A NALCN NPAS4 RNU12 BLOC1S2 CISD3 MIF-AS1 HSR TAS2R64P ARSI MCIDAS QRFP GEN1 HCN1 SMIM20 GDF6 MSLNL MIRLET7B MIR100 MIR132 MIR134 MIR141 MIR145 MIR150 MIR183
MIR187 MIR196A2 MIR199A1 MIR199A2 MIR19B1 MIR200A MIR211 MIR212 MIR219A1 MIR223 MIR30A MIR30C1 MIR30C2 MIR320A MIR98 LINC01191 MIR133B MIR342 PLF MIR451A MIR146B MIR202 LINC00273 NME1-NME2 FAAHP1
PSS C20orf181 TRAP ARHGAP31 FAS-AS1 MIR711 ECT DEL11P13 KLRC4-KLRK1 P2RX5-TAX1BP3 ERVW-4 COMETT ZFPM2-AS1 LOC102724197 LOC102724971 ERICD CST12P LOC107987479 LINC02605 H3P40

Disease: Pain
UMLS: C0030193
